mmu-miR-431-5p
Mus musculus, DIANA-TarBase v9

Targets supported by HITS-CLIP, sRNA-Seq (1):
- Sub1 (SUB1 homolog, transcriptional regulator)

Targets supported by Other (1):
Rtl1
